Organism: Homo sapiens
Source: miEAA, GO Annotations indirect mature

microRNAs (1):
hsa-miR-26b-5p

microRNA set: phospholipase C-activating adrenergic receptor signaling pathway (GO:0071882)
